Phenotype: increased hepatocyte proliferation
Species: Mus musculus
Database: Mouse Genome Informatics, Mammalian Phenotype annotations of single-gene genotypes
Description: increase in the expansion rate of the hepatocyte cell population by cell division
Identifier: MP:0003893
Parent terms: is a increased cell proliferation; is a abnormal hepatocyte physiology

Genes whose perturbation gives this phenotype (16):
- Hnf1a (HNF1 homeobox A): Hnf1a<tm1Mya>/Hnf1a<tm1Mya> PMID:8598044; Hnf1a<tm2Mya>/Hnf1a<tm2Mya> PMID:8598044
- Entpd5 (ectonucleoside triphosphate diphosphohydrolase 5): Entpd5<tm1Rre>/Entpd5<tm1Rre> PMID:19176496
- Ncoa5 (nuclear receptor coactivator 5): Ncoa5<tm1Hxia>/Ncoa5<+> PMID:24332041
- Mir149 (microRNA 149): Mir149<em1Ydw>/Mir149<em1Ydw> PMID:29029439
- Col1a1 (collagen, type I, alpha 1): Col1a1<tm1(tetO-Lin28a)Gqda>/Col1a1<+> PMID:20512147
- Mrps12 (mitochondrial ribosomal protein S12): Mrps12<em1.2Afi>/Mrps12<em1.2Afi> PMID:31721250
- Igf2 (insulin-like growth factor 2): Igf2<tm1Rob>/Igf2<+> PMID:9389646
- Plg (plasminogen): Plg<tm1Jld>/Plg<tm1Jld> PMID:17395831
- Sec61a1 (SEC61 translocon subunit alpha 1): Sec61a1<m1Gek>/Sec61a1<m1Gek> PMID:19934005
- Tgfbr2 (transforming growth factor, beta receptor II): Tgfbr2<tm1Sjkm>/Tgfbr2<+> PMID:11559531
- Ifngr1 (interferon gamma receptor 1): Ifngr1<tm1Agt>/Ifngr1<tm1Agt> PMID:8871615
- Dguok (deoxyguanosine kinase): Dguok<tm1.1Anka>/Dguok<tm1.1Anka> PMID:31127938
- Trim24 (tripartite motif-containing 24): Trim24<tm1.1Los>/Trim24<tm1.1Los> PMID:18026104
- Nr1h4 (nuclear receptor subfamily 1, group H, member 4): Nr1h4<tm1Gonz>/Nr1h4<tm1Gonz> PMID:17183066; Nr1h4<tm1.2Auw>/Nr1h4<tm1.2Auw> PMID:19815629
- Clspn (claspin): Clspn<tm1(KOMP)Vlcg>/Clspn<+> PMID:36240068
- Esrp2 (epithelial splicing regulatory protein 2): Esrp2<tm1(KOMP)Vlcg>/Esrp2<tm1(KOMP)Vlcg> PMID:26531099
